GO term: gluconeogenesis
Species: Xenopus tropicalis
Database: Gene Ontology annotations
Description: The formation of glucose from noncarbohydrate precursors, such as pyruvate, amino acids and glycerol.
Identifier: GO:0006094
Synonyms: glucose biosynthesis; glucose biosynthetic process
Parent terms: is a glucose metabolic process; is a hexose biosynthetic process
Aspect: biological process
Evidence codes: IBA biological aspect of ancestor; IEA electronic annotation

Genes annotated directly (5):
- pc (pyruvate carboxylase): involved in, IBA
- fbp1l (fructose-1,6-bisphosphatase 1-like): acts upstream of or within, IEA
- ppargc1a (PPARG coactivator 1 alpha): acts upstream of or within, IEA
- LOC116406747 (fructose-1,6-bisphosphatase 1-like): involved in, IBA
- pgk1 (phosphoglycerate kinase 1): involved in, IBA

Genes annotated directly: acts upstream of or within, IEA | involved in, IBA (10):
fbp2 pck1 gpi tpi1 g6pc1.2 fbp1 g6pc1 g6pc1.3 pck2 g6pc3
